DAPK1 (death associated protein kinase 1)
Homo sapiens, KEA3, ARCHS4.coexp library

Content: genes co-expressed with the kinase across public RNA-seq samples

Co-expressed genes (300):
TLR4, HSD17B1, ZNF710, ARHGAP31, PACSIN2, PTPRJ, TRPV6, HEXB, CCR1, MACROH2A1, GAB2, C1QA, CD40, DMXL2, USP12, EXOC6B, FPR3, ATP6V1B2, AMPD3, LGALS9, ZSCAN10, CTSB, PSG9, RAPGEF1, CDC42BPB,
DICER1, SOCS3, NYNRIN, SPATA31E1, CD14, PSG4, ZFYVE26, HLA-DRB3, OSCAR, ZFAT, GH2, SLC15A3, GPC4, GRAMD1A, PODXL, IFIH1, GNS, VGLL3, DAB2, LTA4H, FCGR2B, NRROS, NCF2, HSD17B4, SEMA6B,
IQGAP2, KIAA0930, JARID2, SLC7A7, IL1RN, KCTD12, EP300, NUCB1, SLC43A2, IGF2R, NRIP1, LAMP1, ACP5, DAGLA, GRN, ZC3H12C, GASK1B, CREG1, PICALM, PSG11, STS, LILRB5, AHR, PSG1, FNIP2,
LACC1, SIGLEC6, MYO1E, FCGR2C, CYP19A1, PHC1, CYP1B1, ADAM12, CGNL1, ADCY7, TNFRSF21, ICAM1, GNA15, EPAS1, ERVW-1, RAPGEF2, CD34, LGALS13, ZBED1, CTNND1, MRC1, TRAF1, SCARB2, CSHL1, CTSD,
FCGRT, PAPPA, TNIP1, HSD3B1, PLXNB2, GTF2IP4, ATP11A, FRAS1, TLR8, SPIN1, GPR84, CD84, FNDC3A, CTSS, ANOS1, RASA1, PLEKHO2, CTSH, MERTK, SPTBN1, PGD, MNMIP1, LILRB2, MMP9, ERG,
TBC1D2B, RGL1, FOSL2, PLEKHM2, NRP2, COBLL1, TJP2, DRAM1, ARHGEF11, PIK3AP1, CTSZ, WWC2, N4BP1, NPC2, GRAMD4, PCDH1, WDFY4, SLC36A1, LIN28A, EPB41L3, HK3, FLVCR2, ARAP1, LGMN, ABCC1,
BCR, C5AR1, MACF1, IRAK3, SLAMF8, KSR1, CYP27A1, AIF1, CD164, CTSL, TYROBP, TGOLN2, EBI3, GRINA, TET3, PHC1P1, GBGT1, SLC2A6, LYN, ITGAX, EMILIN2, GTF2I, SIGLEC1, ARHGEF10L, SIRPA,
SOD2, APLP2, LMO2, ADA2, RAB7B, ATP2C1, UBR4, FNDC3B, THBD, MARCO, KCNN4, B4GALT5, RNASE1, SLAMF7, DACT2, FURIN, TPP1, CD163, ATP13A3, HLA-DRB1, CYBB, PSG8, CD80, UNC93B1, HCK,
PAPPA2, CD274, TMEM51, BLTP2, CSH2, RBM47, MAN2B1, ARRB1, CLDN6, PSG6, NECTIN2, ENG, PSAP, TRIM71, FOLR2, DOCK4, TTYH3, HLX, TNFAIP2, DNMT3B, CAPN6, PLD3, MPEG1, STAB1, PIK3R5,
NR1H3, MTMR10, C1QC, CMKLR1, ARHGEF2, SLC37A2, TACC1, IRF5, ADAMTSL4, CD209, LIPA, DENND5A, VAC14, SLC6A6, MYO9B, AGFG1, TPCN1, CSH1, LILRB1, TFEC, ETS2, BTK, SREBF2, MAFB, TNFSF13,
GPNMB, PNPLA6, PLXND1, FUCA1, GM2A, BMP1, MGAT1, BMP2K, PSG7, SLC39A8, WDFY3, LILRB4, CLCN7, RNF19B, IFI30, CSF1R, LRP1, NPL, ABR, PFKFB3, LHFPL2, PILRA, PLXDC2, DDX17, ASAH1,
RNF130, SRC, NFKB2, SNTB1, CAPG, PBX2, PLA2G7, ITGAM, MSC, VRTN, CLEC5A, GRK3, AFF1, ZEB2, CHST11, CD68, PSG3, TNS3, SLC23A2, FOXO4, ZMIZ1, CYFIP1, CCR5, MYH10, SVEP1
